Organism: Homo sapiens
Source: Enrichr library Orphanet Augmented 2021
Set type: genes associated with a disease
Resource: http://www.orphadata.org/

Genes (101):
- ADCY7 (adenylate cyclase 7)
- ADGRE5 (adhesion G protein-coupled receptor E5)
- ALOX5AP (arachidonate 5-lipoxygenase activating protein)
- ANKRD44 (ankyrin repeat domain 44)
- ANXA1 (annexin A1)
- B2M (beta-2-microglobulin)
- BTN3A3 (butyrophilin subfamily 3 member A3)
- C3AR1 (complement C3a receptor 1)
- CARD16 (caspase recruitment domain family member 16)
- CASP1 (caspase 1)
- CASP4 (caspase 4)
- CASP8 (caspase 8)
- CASS4 (Cas scaffold protein family member 4)
- CCR2 (C-C motif chemokine receptor 2)
- CD44 (CD44 molecule (IN blood group))
- CD96 (CD96 molecule)
- CERKL (CERK like autophagy regulator)
- CGAS (cyclic GMP-AMP synthase)
- CLEC2B (C-type lectin domain family 2 member B)
- CST7 (cystatin F)
- CTSW (cathepsin W)
- CYTH4 (cytohesin 4)
- DDX60L (DExD/H-box 60 like)
- DGKA (diacylglycerol kinase alpha)
- DOCK2 (dedicator of cytokinesis 2)
- DPYD (dihydropyrimidine dehydrogenase)
- ELF1 (E74 like ETS transcription factor 1)
- ELF4 (E74 like ETS transcription factor 4)
- ELK3 (ETS transcription factor ELK3)
- ERAP2 (endoplasmic reticulum aminopeptidase 2)
- ETV6 (ETS variant transcription factor 6)
- EVI2A (ecotropic viral integration site 2A)
- EVI2B (ecotropic viral integration site 2B)
- FCMR (Fc mu receptor)
- FLT3LG (fms related receptor tyrosine kinase 3 ligand)
- FMNL1 (formin like 1)
- FOSL2 (FOS like 2, AP-1 transcription factor subunit)
- FYB1 (FYN binding protein 1)
- GBP2 (guanylate binding protein 2)
- GBP3 (guanylate binding protein 3)
- GBP5 (guanylate binding protein 5)
- GLIPR1 (GLI pathogenesis related 1)
- GPR132 (G protein-coupled receptor 132)
- IKBKE (inhibitor of nuclear factor kappa B kinase subunit epsilon)
- IL10RB (interleukin 10 receptor subunit beta)
- IL17RA (interleukin 17 receptor A)
- IL1B (interleukin 1 beta)
- IL7R (interleukin 7 receptor)
- IRAK4 (interleukin 1 receptor associated kinase 4)
- IRF1 (interferon regulatory factor 1)
- LPXN (leupaxin)
- LYST (lysosomal trafficking regulator)
- MBNL1 (muscleblind like splicing regulator 1)
- MLKL (mixed lineage kinase domain like pseudokinase)
- MR1 (major histocompatibility complex, class I-related)
- MYO1F (myosin IF)
- NABP1 (nucleic acid binding protein 1)
- NCF2 (neutrophil cytosolic factor 2)
- NIBAN1 (niban apoptosis regulator 1)
- NLRC5 (NLR family CARD domain containing 5)
- NLRP3 (NLR family pyrin domain containing 3)
- NMI (N-myc and STAT interactor)
- PLAUR (plasminogen activator, urokinase receptor)
- PLEKHA2 (pleckstrin homology domain containing A2)
- PRDM1 (PR/SET domain 1)
- PSMB9 (proteasome 20S subunit beta 9)
- PTGER2 (prostaglandin E receptor 2)
- PTGER4 (prostaglandin E receptor 4)
- PTPN22 (protein tyrosine phosphatase non-receptor type 22)
- PTPRE (protein tyrosine phosphatase receptor type E)
- RAB27A (RAB27A, member RAS oncogene family)
- RAC2 (Rac family small GTPase 2)
- RASSF5 (Ras association domain family member 5)
- RIN3 (Ras and Rab interactor 3)
- RUNX1 (RUNX family transcription factor 1)
- RUNX2 (RUNX family transcription factor 2)
- SAMD9 (sterile alpha motif domain containing 9)
- SAMD9L (sterile alpha motif domain containing 9 like)
- SELPLG (selectin P ligand)
- SERPINB8 (serpin family B member 8)
- SIRPB1 (signal regulatory protein beta 1)
- SIRPG (signal regulatory protein gamma)
- SP100 (SP100 nuclear body protein)
- SP110 (SP110 nuclear body protein)
- SP140 (SP140 nuclear body protein)
- SP140L (SP140 like nuclear body protein)
- SRGN (serglycin)
- STING1 (stimulator of interferon response cGAMP interactor 1)
- STK10 (serine/threonine kinase 10)
- STK17B (serine/threonine kinase 17b)
- STX11 (syntaxin 11)
- SYTL3 (synaptotagmin like 3)
- TAP1 (transporter 1, ATP binding cassette subfamily B member)
- TLR1 (toll like receptor 1)
- TLR6 (toll like receptor 6)
- TMEM154 (transmembrane protein 154)
- TMEM71 (transmembrane protein 71)
- TNFSF8 (TNF superfamily member 8)
- TRAF3IP3 (TRAF3 interacting protein 3)
- TRIM38 (tripartite motif containing 38)
- VDR (vitamin D receptor)

Gene list: Metaphyseal dysplasia-maxillary hypoplasia-brachydacty syndrome ORPHA:2504
